# Ehlers-Danlos syndrome classic-like 1

Organism: Xenopus tropicalis
Source: Alliance of Genome Resources disease annotations
Evidence codes: IEA electronic annotation

An Ehlers-Danlos syndrome that is characterized by hyperextensible skin, hypermobile joints, and tissue fragility and that has material basis in omozygous or heterozygous mutation in the tenascin-XB gene (TNXB) on chromosome 6p21.

Associated genes (1):
- tnxb (tenascin XB): implicated via orthology, IEA based on TNXB (Hsa)

Identifier: DOID:0080731
Synonyms: EDSCLL; EDS due to TNX deficiency; Ehlers-Danlos-like syndrome due to tenascin-X deficiency; Ehlers-Danlos syndrome caused by tenascin-X deficiency; Ehlers-Danlos syndrome, classic-like; Ehlers-Danlos syndrome due to tenascin-X deficiency
Parent terms: is a autosomal recessive disease; is a Ehlers-Danlos syndrome
